# adenylate cyclase regulator activity

Organism: Mus musculus
Source: Gene Ontology annotations
Aspect: molecular function
Evidence codes: ISO sequence orthology

Binds to and modulates the activity of adenylate cyclase.

Genes annotated directly (2):
- Gnai1 (G protein subunit alpha i1): enables, ISO
- Gnas (GNAS complex locus): enables, ISO

Further genes annotated to more specific terms (8):
- Adgrv1 (adhesion G protein-coupled receptor V1)
- Calm1 (calmodulin 1)
- Calm2 (calmodulin 2)
- Calm3 (calmodulin 3)
- Gnaz (guanine nucleotide binding protein, alpha z subunit)
- Grm7 (glutamate receptor, metabotropic 7)
- Raf1 (Raf1 proto-oncogene, serine/threonine kinase)
- Rgs2 (regulator of G-protein signaling 2)

Identifier: GO:0010854
Parent terms: is a cyclase regulator activity
Child terms with annotated genes: adenylate cyclase inhibitor activity (5); adenylate cyclase activator activity (5)
